ZNF398 (zinc finger protein 398)
Homo sapiens, ChEA3 tissue library, hematopoietic

Content: genes co-expressed with the factor in samples of this tissue

Co-expressed genes (300):
HES3, FAM47DP, SLC15A4, C2orf69P1, RP3-522P13.1, WDHD1, OR2B6, RP11-131K17.1, SNRPEP3, USP9YP20, SPEF1, MAT1A, CLDND2, C6orf120, AC108448.2, RP11-781M16.1, RP11-111A24.2, AC011933.2, SBDSP1, RP11-484D4.3, CDY12P, CDY13P, OR2B2, CARTPT, C12orf75,
RP11-244K5.7, TTC39CP1, RP11-96J19.1, PDCL2P1, SPRED2, CHCHD3P3, AGAP9, KRT18P65, AC079776.4, RP11-224O19.5, SSR1P2, TBCE, TBC1D1, OR4K12P, MTHFD2P4, SMNDC1, ATL2, DNAJB11, MTCO1P3, POLR2B, HSPA9, MCOLN2, HMSD, RP11-216N21.1, EDC3,
IGSF21, CNNM3, RP3-477M7.6, HNRNPA1P18, PTP4A1, RSL24D1P8, OR7E13P, KLHL11, MTND4P10, SLC38A1, PDS5A, RP11-178L8.4, RP11-529A4.12, TMEM265, GGCT, SEPTIN10P1, FAHD2A, PIP5K1P1, FANCI, OR10G9, VDR, RPL35AP19, AC006116.14, ZDHHC3, RP5-1189B24.1,
AC007064.25, ANKRD26P4, SMPD2, RPS4XP18, NSA2, RP11-112J1.1, BCRP1, RHEB, PRELID3BP10, RP11-402G3.5, RP13-608F4.5, RP11-510N19.2, IGHV1-14, HMGB1P46, NF1P9, RP11-195F19.29, TMEM72, HNRNPA1P5, HIGD1AP6, MTCO3P27, SNRPEP7, SMIM3, POLR2MP1, TYW2, PARL,
SPRN, RPL29P7, RP11-793H4.1, SH3RF3, BTF3P2, NPM1P47, UBE2V2P1, CTD-2228K2.2, UBE2HP1, RP11-562A8.1, RP11-270C12.3, PRELID3B, CREBL2, IFTAP, PPP3R1, ACTG1P16, ATMIN, PSMB2, RP11-164C12.1, CTC-325H20.7, HNRNPA3P14, RP11-404E12.1, NHERF1, SLC9A1, NRM,
VPS37C, GNB2, MESTP3, GS1-111G14.1, RPL21P107, PUS1, PRELID3BP5, OR2G6, VKORC1, RPL31P53, C16orf82, AC011753.6, STRN, DASS-312M4.10, IFI27L2, RP11-129H15.4, FUBP1, TMX3, CHAF1A, RP11-345I18.6, RP11-263C16.2, ZNF24, SLC66A1, ASB17, RP11-779O18.2,
RBM44, RP11-48B3.2, GAPDHP22, RP11-190G13.4, EEF1B2P4, ANAPC4, MBLAC2, COX6A1P2, SF1, RP11-458I7.1, RPL21P104, MGME1, CTD-2369P2.12, MPZL3, DTL, HNRNPUL2, CEP72, SRCAP, TACC3, DHRS13, PRPS1, YJU2B, RP11-359H3.1, TSR3, BMS1P8,
BANF1P4, AC012493.1, ZNF35, CTD-3030D20.1, OSBPL8, C1QBP, PPP1R2, ASCC1, NISCH, GTPBP1, CNNM4, RP1-102E24.1, RP5-864K19.6, CH17-223I5.1, TAF4, USP53, HMGN1P38, RP11-123K3.4, NSUN5P1, TWIST1, CYRIB, PAPOLA, GAPDHP33, PDCD2, MCCC2,
PUM1, F8A3, RP11-341D18.2, RPL6, GBF1, RP11-115L11.1, POM121L9P, RP11-6J24.3, ACTP1, USP36, HNRNPA1P4, RPS20P32, RP11-420J11.1, RP11-553N16.1, ZNF281, HDAC3, SNRNP25, RP4-560B9.4, RECQL4, RP11-2C24.9, RPL36AP55, SHMT1, TSLIG3B, RP11-19N8.2, NUCLEOLIN,
AKIRIN2, OR5BK1P, RP11-493L12.6, HNRNPAB, ARF4P2, ILF3, RPL5P35, HNRNPK, MTCO1P47, NUFIP2, RP11-333A23.2, MRPS16P2, PROKR2, CTD-2311A18.1, MED14P1, SDHDP2, MTCO1P53, EIF3A, SNRPE, FBXO21, CT47B1, RPL23AP89, G3BP2, SLC39A6, MRPL42P2,
PPP1R8, TEDC2, HMGN2P27, UBE2E1, VARS2, RP11-389C8.1, RP5-964H19.2, SLC52A2, FXR1, RP11-67P15.1, IREB2, DYNC1H1, HS6ST2, DEK, CTD-3107M8.2, WDSUB1, DGUOK, NRN1L, NUDT21, RP11-697E2.6, RP11-270L13.1, WDR82, SLC25A17, LIG1, RP13-347D8.7,
IFRD1, CTF2P, BPIFA4P, CFL1P7, PATL1, COQ2, RP4-612C19.2, ATF2, MTCP1, PPP1CA, GTF2I, RP11-480N24.4, NPM1P4, RBM7, STBD1, RP1-321E8.4, ATG4C, CFAP77, PPP3CB, CCDC51, INSYN2A, PATE3, PET117, RP11-848G14.2, UBTF
